Relations of Homo sapiens ZSCAN31 in curated interaction databases, through Pathway Commons

ZSCAN31 interacts with BBX (IntAct/BioGRID) [PMID 28514442, 33961781]; CCL1 (IntAct) [PMID 33179750]; CDKN2AIP (IntAct/BioGRID) [PMID 28514442]; DDIT3 (IntAct/BioGRID) [PMID 20211142]; DHX57 (IntAct/BioGRID) [PMID 28514442, 33961781]; IPO7 (BioGRID) [PMID 33961781]; IPO8 (BioGRID) [PMID 33961781]; LENG8 (IntAct/BioGRID) [PMID 28514442, 33961781]; MTMR4 (IntAct/BioGRID) [PMID 28514442, 33961781]; NOL8 (BioGRID) [PMID 33961781]; PDCD11 (IntAct/BioGRID) [PMID 28514442]; PIP5K1A (IntAct/BioGRID) [PMID 28514442, 33961781]; PNPT1 (BioGRID) [PMID 33961781]; RPL26L1 (IntAct/BioGRID) [PMID 28514442]; SPRED1 (IntAct) [PMID 32814053]; THAP11 (IntAct/BioGRID) [PMID 28514442]; TRMT1L (IntAct/BioGRID) [PMID 28514442, 33961781]; YTHDC2 (IntAct/BioGRID) [PMID 28514442, 33961781].